# regulation of cell adhesion mediated by integrin

Organism: Canis lupus familiaris
Source: Gene Ontology annotations
Aspect: biological process
Evidence codes: IEA electronic annotation

Any process that modulates the frequency, rate, or extent of cell adhesion mediated by integrin.

Genes annotated directly (2):
- EPHA8 (EPH receptor A8): involved in, IEA
- PLAU (plasminogen activator, urokinase): involved in, IEA

Further genes annotated to more specific terms (18):
ADA, FOXC2, EPHA2, JAM3, CCL21, PIEZO1, TGFB2, FERMT3, SYK, SERPINE1, RAC3, SKAP1, FERMT1, WNK1, LIF, NEXMIF, PODXL, SFRP2

Identifier: GO:0033628
Synonyms: regulation of cell adhesion mediated by integrin complex
Parent terms: is a regulation of cell adhesion
Regulates: regulates cell adhesion mediated by integrin
Child terms with annotated genes: negative regulation of cell adhesion mediated by integrin (5); positive regulation of cell adhesion mediated by integrin (11); regulation of cell-cell adhesion mediated by integrin (6)
